Set: carbon-nitrogen ligase activity, with glutamine as amido-N-donor (GO:0016884)
Species: Caenorhabditis elegans
Database: WormEnrichr library Coexpression Predicted GO Molecular Function 2018
Set type: genes predicted for the term from their co-expression with genes already linked to it

Genes (197):
msh-5, apc-1, glh-1, Y53C12B.1, wago-1, zyg-9, dcr-1, lars-1, pik-1, vars-1, npp-9, eif-2A, fars-1, bli-4, prde-1, imb-3, aap-1, par-4, xpf-1, clk-2, mppb-1, nprt-1, tat-3, Y48C3A.20, qars-1,
marc-6, prmt-5, rpc-1, C23G10.7, aak-1, rrf-3, cars-1, aars-2, uso-1, hira-1, smg-1, rpn-1, pms-2, prg-1, sep-1, fbf-2, sart-3, psme-4, eel-1, atl-1, ppk-3, rga-3, nsun-2, tbc-9, trr-1,
mut-7, phka-1, pole-1, uba-1, rpb-2, fbf-1, npp-14, him-1, Y119D3B.14, Y54E10A.11, smrc-1, uba-2, T05H10.1, ima-1, pifk-1A, drp-1, F22G12.4, hpo-13, iars-2, app-1, npp-10, gly-14, vha-7, fbxl-3, hsp-90,
toe-1, egl-45, nuo-5, fzo-1, znfx-1, acl-6, lex-1, let-716, eif-2Bepsilon, ppw-1, erfa-3, C17G10.1, mrp-7, ddb-1, sdha-2, parn-1, F46F11.1, R06F6.8, csr-1, cdc-48.2, vps-16, nfi-1, puf-8, msh-6, apc-17,
smgl-2, K02F3.12, nath-10, skih-2, cep-1, etc-1, nmy-2, gcn-2, glp-1, ubr-4, elpc-1, abce-1, Y54E2A.4, rpn-2, cogc-3, drh-3, pold-1, tbcd-1, rtel-1, xpo-3, cpsf-1, hpr-17, ocrl-1, dis-3, F52C6.3,
depd-5, natc-1, clh-6, prp-8, let-363, alkb-8, gars-1, eif-3.C, cas-2, pmr-1, got-2.1, mdt-17, dhc-1, K12D12.5, Y67H2A.7, rad-50, klp-19, dyci-1, mtr-4, sin-3, eelo-2, ego-1, cra-1, mtk-1, rpoa-1,
cyk-3, met-2, glh-3, cku-70, gop-1, atm-1, polq-1, eif-3.B, W06E11.1, sinh-1, cua-1, dpt-1, emb-4, T22D1.3, M04B2.4, eif-3.D, nte-1, iars-1, T16G12.6, disl-2, F55A11.4, tag-151, cul-3, vps-35, ufd-3,
mtm-1, dna-2, tim-1, kdin-1, cmtr-1, rpoa-2, ubr-1, usp28, tars-1, rde-1, parg-1, ears-1, pezo-1, pam-1, ythc-2, wrn-1, ech-1.2, cps-6, mre-11, xpd-1, msh-2, K04C2.2
